Elevated expression in Brain inhibitory neurons (cell type) (part 1 of 3)
Homo sapiens, Human Protein Atlas

Genes (1618):
- GALNT16: (cell type enhanced, 41.0 nCPM)
- GABRQ: (cell type enhanced, 6.2 nCPM)
- PCDHB14: (group enriched, 13.9 nCPM)
- CC2D1A: (cell type enhanced, 51.5 nCPM)
- VWC2L: (cell type enhanced, 69.1 nCPM)
- SLC25A51: (group enriched, 29.3 nCPM)
- ADCY1: (cell type enhanced, 116.2 nCPM)
- KIF1A: (cell type enhanced, 104.0 nCPM)
- SEZ6L2: (cell type enhanced, 138.7 nCPM)
- SCN2A: (cell type enhanced, 466.7 nCPM)
- POLA2: (cell type enhanced, 5.8 nCPM)
- SLITRK4: (cell type enhanced, 46.8 nCPM)
- STX1B: (cell type enhanced, 47.8 nCPM)
- MAPK8IP2 (mitogen-activated protein kinase 8 interacting protein 2): (cell type enhanced, 31.3 nCPM)
- GTF2H1 (general transcription factor IIH subunit 1): (cell type enhanced, 50.7 nCPM)
- ZNF852: (cell type enhanced, 12.1 nCPM)
- VPS11: (cell type enhanced, 13.5 nCPM)
- MUC6: (cell type enhanced, 3.9 nCPM)
- CAMK2B: (cell type enhanced, 268.4 nCPM)
- SRSF6: (cell type enhanced, 52.9 nCPM)
- SYT6: (cell type enhanced, 18.4 nCPM)
- GALT: (cell type enhanced, 24.6 nCPM)
- MIEF2: (cell type enhanced, 6.3 nCPM)
- OVCH1: (cell type enhanced, 35.1 nCPM)
- CCK: (cell type enhanced, 202.4 nCPM)
- CHN1: (cell type enhanced, 260.3 nCPM)
- LSMEM1: (cell type enhanced, 6.4 nCPM)
- SGPL1: (cell type enhanced, 34.1 nCPM)
- TRAPPC12: (cell type enhanced, 91.1 nCPM)
- CBY3: (cell type enhanced, 3.0 nCPM)
- GOLGA7B: (cell type enhanced, 22.7 nCPM)
- TRIM71: (cell type enhanced, 15.7 nCPM)
- NCDN (neurochondrin): (cell type enhanced, 88.5 nCPM)
- ATP8A1: (cell type enhanced, 488.4 nCPM)
- SMIM45: (cell type enhanced, 10.2 nCPM)
- UBE2V1: (cell type enhanced, 55.3 nCPM)
- JAKMIP2: (cell type enhanced, 248.1 nCPM)
- ZNF197: (cell type enhanced, 43.2 nCPM)
- EPHA5: (cell type enhanced, 137.5 nCPM)
- ZNF223: (group enriched, 9.5 nCPM)
- FBXO41: (cell type enhanced, 32.9 nCPM)
- KYAT1 (kynurenine aminotransferase 1): (cell type enhanced, 47.6 nCPM)
- SPOCK3: (cell type enhanced, 938.7 nCPM)
- ATOH7: (cell type enhanced, 1.2 nCPM)
- STRADA: (cell type enhanced, 55.8 nCPM)
- FNIP1: (group enriched, 171.6 nCPM)
- ITPK1: (cell type enhanced, 42.4 nCPM)
- ACAD11: (cell type enhanced, 84.8 nCPM)
- SPRED3: (cell type enhanced, 11.2 nCPM)
- SLC24A2: (cell type enhanced, 567.3 nCPM)
- FAXC: (cell type enhanced, 81.1 nCPM)
- ASTN1 (astrotactin 1): (cell type enhanced, 301.3 nCPM)
- SPHKAP: (group enriched, 278.9 nCPM)
- MOSMO: (cell type enhanced, 140.0 nCPM)
- POU3F4: (cell type enhanced, 14.6 nCPM)
- ACTL6B: (group enriched, 36.2 nCPM)
- EPHB6: (cell type enhanced, 51.6 nCPM)
- TMEFF2: (cell type enhanced, 420.4 nCPM)
- LRRC4B (leucine rich repeat containing 4B): (cell type enhanced, 76.3 nCPM)
- STRC (stereocilin): (cell type enhanced, 3.1 nCPM)
- PDE1B: (cell type enhanced, 102.4 nCPM)
- SYT12: (cell type enhanced, 34.5 nCPM)
- ASPRV1: (cell type enhanced, 1.5 nCPM)
- GSG1L (GSG1 like): (cell type enhanced, 88.0 nCPM)
- GVQW3 (GVQW motif containing 3): (cell type enhanced, 29.7 nCPM)
- EML5: (cell type enhanced, 239.0 nCPM)
- DDX39B: (group enriched, 48.5 nCPM)
- PFDN5: (cell type enhanced, 48.1 nCPM)
- CSMD2 (CUB and Sushi multiple domains 2): (cell type enhanced, 263.3 nCPM)
- R3HDM1: (cell type enhanced, 532.8 nCPM)
- CHRM3: (cell type enhanced, 475.5 nCPM)
- PCDHGA5: (cell type enhanced, 2.8 nCPM)
- GAD1: (group enriched, 309.1 nCPM)
- SLC9A7: (cell type enhanced, 156.2 nCPM)
- FKBP2: (cell type enhanced, 34.2 nCPM)
- SCN3B: (cell type enhanced, 80.6 nCPM)
- SLC7A4: (cell type enhanced, 1.8 nCPM)
- RASGEF1A: (cell type enhanced, 30.6 nCPM)
- GRM4: (cell type enhanced, 44.3 nCPM)
- RGS4: (cell type enhanced, 27.7 nCPM)
- TBC1D30: (cell type enhanced, 50.6 nCPM)
- AJAP1: (cell type enhanced, 74.9 nCPM)
- CALB2: (cell type enhanced, 42.8 nCPM)
- NRL: (cell type enhanced, 4.4 nCPM)
- B4GALNT1: (cell type enhanced, 33.2 nCPM)
- MACROD2: (cell type enhanced, 2370.3 nCPM)
- TRIM27: (cell type enhanced, 22.1 nCPM)
- MINAR2: (cell type enhanced, 2.6 nCPM)
- RARB: (cell type enhanced, 292.7 nCPM)
- SMCR8: (cell type enhanced, 6.0 nCPM)
- KIF5C: (cell type enhanced, 290.2 nCPM)
- ARHGAP33: (cell type enhanced, 26.2 nCPM)
- PRRG3: (cell type enhanced, 13.9 nCPM)
- GRM1: (cell type enhanced, 328.5 nCPM)
- KCNH7: (cell type enhanced, 325.6 nCPM)
- DEMA1: (cell type enhanced, 20.0 nCPM)
- ZFYVE28 (zinc finger FYVE-type containing 28): (cell type enhanced, 156.4 nCPM)
- ENO2: (cell type enhanced, 124.1 nCPM)
- MRPS12: (cell type enhanced, 6.2 nCPM)
- IGLON5: (cell type enhanced, 17.3 nCPM)
- CATSPERQ (catsper channel auxiliary subunit theta): (cell type enhanced, 3.1 nCPM)
- TCEAL7 (transcription elongation factor A like 7): (cell type enhanced, 34.6 nCPM)
- CRIP3: (cell type enhanced, 4.3 nCPM)
- DNAJC25: (cell type enhanced, 23.7 nCPM)
- INTS3: (cell type enhanced, 41.6 nCPM)
- DNER: (cell type enhanced, 265.9 nCPM)
- LRTM2: (group enriched, 17.0 nCPM)
- CACNA1A: (cell type enhanced, 570.0 nCPM)
- ASIC4: (cell type enhanced, 20.7 nCPM)
- SYNCRIP: (cell type enhanced, 35.4 nCPM)
- NOX5 (NADPH oxidase 5): (cell type enhanced, 2.9 nCPM)
- RUNX1T1: (cell type enhanced, 304.0 nCPM)
- PTGES3L (prostaglandin E synthase 3 like): (cell type enhanced, 6.0 nCPM)
- PINX1: (cell type enhanced, 13.8 nCPM)
- FAM220A: (cell type enhanced, 3.3 nCPM)
- BCKDHA (branched chain keto acid dehydrogenase E1 subunit alpha): (cell type enhanced, 7.4 nCPM)
- GNAO1 (G protein subunit alpha o1): (cell type enhanced, 255.0 nCPM)
- RIT2: (group enriched, 191.2 nCPM)
- ENSG00000251357: (cell type enhanced, 3.8 nCPM)
- NUP160: (cell type enhanced, 54.6 nCPM)
- FAM47E: (cell type enhanced, 11.3 nCPM)
- FSD1: (cell type enhanced, 26.7 nCPM)
- DCC: (cell type enhanced, 1141.3 nCPM)
- SCG2: (cell type enhanced, 181.4 nCPM)
- ZNF280B (zinc finger protein 280B): (cell type enhanced, 21.4 nCPM)
- XKR4: (cell type enhanced, 763.3 nCPM)
- MTNR1B: (cell type enhanced, 1.6 nCPM)
- MRM1: (cell type enhanced, 6.0 nCPM)
- SPNS1: (cell type enhanced, 12.9 nCPM)
- TMEM217: (cell type enhanced, 2.7 nCPM)
- KCND3: (cell type enhanced, 150.9 nCPM)
- SCAND3: (cell type enhanced, 7.8 nCPM)
- ASIC2: (cell type enhanced, 116.7 nCPM)
- OR2M4: (cell type enhanced, 5.3 nCPM)
- NYAP1: (cell type enhanced, 14.0 nCPM)
- NDST3 (N-deacetylase and N-sulfotransferase 3): (cell type enhanced, 338.8 nCPM)
- NIPA1: (cell type enhanced, 43.9 nCPM)
- GAD2: (cell type enhanced, 384.9 nCPM)
- CTIF: (cell type enhanced, 124.9 nCPM)
- UBE2W: (cell type enhanced, 105.1 nCPM)
- SERTM1: (cell type enhanced, 14.4 nCPM)
- C2orf80: (cell type enhanced, 29.8 nCPM)
- CDRT4: (cell type enhanced, 61.0 nCPM)
- SGSM1 (small G protein signaling modulator 1): (cell type enhanced, 143.7 nCPM)
- SP9: (cell type enhanced, 6.4 nCPM)
- SYTL5: (cell type enhanced, 112.4 nCPM)
- NECAB1: (cell type enhanced, 250.6 nCPM)
- AP3B2: (cell type enhanced, 71.8 nCPM)
- STMN3 (stathmin 3): (cell type enhanced, 90.1 nCPM)
- PPM1E: (cell type enhanced, 265.9 nCPM)
- OPRL1: (cell type enhanced, 8.4 nCPM)
- CNTN5: (cell type enhanced, 1173.1 nCPM)
- TJP1: (cell type enhanced, 339.1 nCPM)
- RASGRF1: (cell type enhanced, 85.3 nCPM)
- MCHR1 (melanin concentrating hormone receptor 1): (cell type enhanced, 2.8 nCPM)
- CHRNB2: (cell type enhanced, 9.6 nCPM)
- RIMS4: (cell type enhanced, 22.8 nCPM)
- ENOX1: (cell type enhanced, 519.6 nCPM)
- GRIN2B: (cell type enhanced, 895.2 nCPM)
- SYNDIG1L: (cell type enhanced, 50.3 nCPM)
- WBP1: (cell type enhanced, 13.1 nCPM)
- ROBO2: (cell type enhanced, 3594.0 nCPM)
- RUNDC3B: (cell type enhanced, 228.1 nCPM)
- GALNT14: (cell type enhanced, 132.2 nCPM)
- CREG2: (cell type enhanced, 46.3 nCPM)
- SHISA6: (cell type enhanced, 164.6 nCPM)
- SNAP91: (cell type enhanced, 342.9 nCPM)
- PANX2: (cell type enhanced, 27.2 nCPM)
- MCRIP1: (cell type enhanced, 17.0 nCPM)
- FSTL4: (cell type enhanced, 270.4 nCPM)
- SRRM3: (cell type enhanced, 295.4 nCPM)
- IL1RAPL1: (cell type enhanced, 2265.1 nCPM)
- CEP170: (cell type enhanced, 147.0 nCPM)
- INSM2 (INSM transcriptional repressor 2): (cell type enhanced, 1.5 nCPM)
- EPHA3: (cell type enhanced, 112.0 nCPM)
- TMEM74B: (cell type enhanced, 27.2 nCPM)
- ZNF536: (cell type enhanced, 259.7 nCPM)
- SRD5A3: (cell type enhanced, 22.5 nCPM)
- ZDHHC22: (cell type enhanced, 9.7 nCPM)
- ASIC1: (cell type enhanced, 32.6 nCPM)
- RBFOX2 (RNA binding fox-1 homolog 2): (cell type enhanced, 476.0 nCPM)
- ST8SIA5: (cell type enhanced, 76.6 nCPM)
- GPR19: (cell type enhanced, 20.7 nCPM)
- ELFN1: (cell type enhanced, 11.7 nCPM)
- REEP2: (cell type enhanced, 65.5 nCPM)
- GABBR1 (gamma-aminobutyric acid type B receptor subunit 1): (cell type enhanced, 122.5 nCPM)
- SHANK1 (SH3 and multiple ankyrin repeat domains 1): (cell type enhanced, 32.8 nCPM)
- GPR6: (group enriched, 13.3 nCPM)
- STX16: (group enriched, 35.4 nCPM)
- KCNA2: (cell type enhanced, 33.4 nCPM)
- TRPC7: (cell type enhanced, 24.7 nCPM)
- NAV3: (cell type enhanced, 988.5 nCPM)
- SENP3: (group enriched, 12.8 nCPM)
- EEF1G (eukaryotic translation elongation factor 1 gamma): (cell type enhanced, 32.2 nCPM)
- CPT1B: (cell type enhanced, 10.6 nCPM)
- CDH6: (cell type enhanced, 71.3 nCPM)
- CACNB4: (cell type enhanced, 237.1 nCPM)
- PREPL: (cell type enhanced, 295.1 nCPM)
- RIMS2: (cell type enhanced, 1833.5 nCPM)
- GRIK5: (cell type enhanced, 59.0 nCPM)
- GBGT1: (cell type enhanced, 2.6 nCPM)
- PDZD4: (cell type enhanced, 17.2 nCPM)
- CDH18: (cell type enhanced, 592.9 nCPM)
- LRP11: (cell type enhanced, 35.0 nCPM)
- NDRG4: (cell type enhanced, 143.1 nCPM)
- TUNAR: (cell type enhanced, 20.3 nCPM)
- CDH12: (cell type enhanced, 808.6 nCPM)
- NYAP2: (cell type enhanced, 314.6 nCPM)
- SPRN: (cell type enhanced, 7.3 nCPM)
- GLYATL2 (glycine-N-acyltransferase like 2): (cell type enhanced, 18.3 nCPM)
- C20orf203: (cell type enhanced, 1.1 nCPM)
- GPS2: (cell type enhanced, 33.9 nCPM)
- NGRN: (cell type enhanced, 4.5 nCPM)
- OR2M2: (cell type enhanced, 1.4 nCPM)
- SYP (synaptophysin): (cell type enhanced, 142.2 nCPM)
- SACS: (cell type enhanced, 139.3 nCPM)
- HTR1D: (cell type enhanced, 1.9 nCPM)
- NKD2: (cell type enhanced, 1.0 nCPM)
- ZNF540: (cell type enhanced, 78.8 nCPM)
- CNTNAP5: (cell type enhanced, 892.1 nCPM)
- PLCB1: (cell type enhanced, 2360.5 nCPM)
- SLC12A5: (cell type enhanced, 130.6 nCPM)
- CDH9: (group enriched, 343.0 nCPM)
- RAPGEF4 (Rap guanine nucleotide exchange factor 4): (cell type enhanced, 458.4 nCPM)
- PNPLA5: (cell type enhanced, 4.6 nCPM)
- MSANTD3: (cell type enhanced, 31.5 nCPM)
- FOXO6 (forkhead box O6): (cell type enhanced, 2.6 nCPM)
- SLC6A17: (cell type enhanced, 58.5 nCPM)
- RING1: (cell type enhanced, 31.5 nCPM)
- ST8SIA3: (cell type enhanced, 110.9 nCPM)
- SMIM10L2B: (cell type enhanced, 10.7 nCPM)
- PNMA8C: (cell type enhanced, 12.2 nCPM)
- MTMR9: (cell type enhanced, 51.9 nCPM)
- NFKBIL1: (cell type enhanced, 9.0 nCPM)
- CNTN4: (cell type enhanced, 845.6 nCPM)
- PIP4K2B: (cell type enhanced, 46.4 nCPM)
- SULT1A1: (cell type enhanced, 59.3 nCPM)
- SYT1: (cell type enhanced, 3227.4 nCPM)
- WNT8A: (cell type enhanced, 3.4 nCPM)
- SCAMP3: (cell type enhanced, 15.5 nCPM)
- THY1: (cell type enhanced, 179.2 nCPM)
- BRINP2 (BMP/retinoic acid inducible neural specific 2): (cell type enhanced, 75.5 nCPM)
- APBA1: (cell type enhanced, 234.7 nCPM)
- ENSG00000266202: (cell type enhanced, 17.9 nCPM)
- KSR2: (cell type enhanced, 338.2 nCPM)
- KCND2: (cell type enhanced, 1745.6 nCPM)
- PCDH10: (cell type enhanced, 108.7 nCPM)
- TMEM59L: (cell type enhanced, 169.3 nCPM)
- MC1R: (cell type enhanced, 4.2 nCPM)
- CENATAC: (cell type enhanced, 69.8 nCPM)
- NALCN: (cell type enhanced, 382.8 nCPM)
- PNOC: (cell type enhanced, 19.7 nCPM)
- ECE2: (cell type enhanced, 93.3 nCPM)
- ZC3H11A: (group enriched, 85.1 nCPM)
- NOVA2: (cell type enhanced, 47.6 nCPM)
- EPHA8: (cell type enhanced, 8.5 nCPM)
- FNDC9: (cell type enhanced, 3.9 nCPM)
- PODXL2: (cell type enhanced, 73.2 nCPM)
- STN1: (cell type enhanced, 11.9 nCPM)
- NTRK2: (cell type enhanced, 585.1 nCPM)
- OR14I1: (group enriched, 1.2 nCPM)
- ADGRB1: (cell type enhanced, 70.9 nCPM)
- TBCEL: (cell type enhanced, 44.5 nCPM)
- GPR83: (group enriched, 5.6 nCPM)
- SYT5: (cell type enhanced, 33.7 nCPM)
- LENG9: (cell type enhanced, 5.1 nCPM)
- MED22: (cell type enhanced, 4.7 nCPM)
- MANEAL: (cell type enhanced, 15.3 nCPM)
- FBXO44: (cell type enhanced, 63.7 nCPM)
- DCAF7: (cell type enhanced, 57.7 nCPM)
- ALK: (cell type enhanced, 202.5 nCPM)
- TOP3A: (cell type enhanced, 28.4 nCPM)
- GRIN2D: (cell type enhanced, 28.8 nCPM)
- SPTBN4: (cell type enhanced, 284.7 nCPM)
- DGAT1: (cell type enhanced, 14.9 nCPM)
- ADCY5: (cell type enhanced, 248.8 nCPM)
- SEZ6: (cell type enhanced, 69.9 nCPM)
- DUS4L: (cell type enhanced, 8.7 nCPM)
- ZNF443: (cell type enhanced, 2.9 nCPM)
- TRIM69: (cell type enhanced, 29.8 nCPM)
- RBM34: (cell type enhanced, 18.4 nCPM)
- GPR63: (cell type enhanced, 47.2 nCPM)
- BBS5: (cell type enhanced, 41.7 nCPM)
- KCNH4: (cell type enriched, 36.0 nCPM)
- UNC5C: (cell type enhanced, 688.1 nCPM)
- INA: (cell type enhanced, 54.3 nCPM)
- VXN (vexin): (cell type enhanced, 9.2 nCPM)
- ATG9A: (cell type enhanced, 18.0 nCPM)
- IFITM10: (cell type enhanced, 8.0 nCPM)
- ATF7: (cell type enhanced, 38.6 nCPM)
- DRD2: (cell type enhanced, 51.3 nCPM)
- DCAF11: (cell type enhanced, 10.1 nCPM)
- DNAAF4: (cell type enhanced, 51.1 nCPM)
- SPIN3: (cell type enhanced, 50.7 nCPM)
- SYT3: (cell type enhanced, 13.2 nCPM)
- HHLA1: (cell type enhanced, 1.4 nCPM)
- CCR6: (cell type enhanced, 2.3 nCPM)
- MSH5: (cell type enhanced, 4.7 nCPM)
- FNTB: (cell type enhanced, 39.9 nCPM)
- GPRIN1: (cell type enhanced, 9.5 nCPM)
- GPLD1: (cell type enhanced, 70.6 nCPM)
- CRELD1: (cell type enhanced, 45.3 nCPM)
- WDR17: (cell type enhanced, 273.1 nCPM)
- HAPLN4: (group enriched, 12.2 nCPM)
- SCRT1: (group enriched, 19.6 nCPM)
- SLC2A6: (cell type enhanced, 16.1 nCPM)
- RTP5: (group enriched, 8.6 nCPM)
- ZNF251: (cell type enhanced, 75.8 nCPM)
- TOMM6: (group enriched, 25.1 nCPM)
- RELL2: (cell type enhanced, 26.0 nCPM)
- EGFL8 (EGF like domain multiple 8): (cell type enhanced, 4.7 nCPM)
- EML1: (cell type enhanced, 140.9 nCPM)
- B4GALT6: (cell type enhanced, 129.7 nCPM)
- GUCY1A2: (cell type enhanced, 410.7 nCPM)
- FRMD7: (cell type enhanced, 1.2 nCPM)
- LRRN2: (cell type enhanced, 82.1 nCPM)
- TBC1D9B: (cell type enhanced, 30.3 nCPM)
- ICA1L: (cell type enhanced, 202.0 nCPM)
- MAGEC3: (cell type enhanced, 13.1 nCPM)
- GP6: (cell type enhanced, 8.6 nCPM)
- BLOC1S5 (biogenesis of lysosomal organelles complex 1 subunit 5): (cell type enhanced, 2.7 nCPM)
- NLGN4X: (cell type enhanced, 245.1 nCPM)
- DYNC1I1: (cell type enhanced, 579.0 nCPM)
- DDX47: (cell type enhanced, 9.7 nCPM)
- BACC1: (cell type enhanced, 7.7 nCPM)
- GPRASP3: (cell type enhanced, 30.1 nCPM)
- TIMM23B: (cell type enhanced, 53.0 nCPM)
- RAB39B: (cell type enhanced, 10.3 nCPM)
- ADCYAP1R1: (cell type enhanced, 36.0 nCPM)
- MYG1: (cell type enhanced, 14.3 nCPM)
- ALDOA (aldolase, fructose-bisphosphate A): (cell type enhanced, 120.9 nCPM)
- CASP8AP2: (cell type enhanced, 39.1 nCPM)
- JAKMIP1: (group enriched, 168.5 nCPM)
- GTF2H4: (cell type enhanced, 8.1 nCPM)
- WSCD2: (cell type enhanced, 65.2 nCPM)
- KDM4A: (cell type enhanced, 31.4 nCPM)
- EGLN1: (cell type enhanced, 65.0 nCPM)
- ABCB6 (ATP binding cassette subfamily B member 6 (LAN blood group)): (group enriched, 18.9 nCPM)
- SRXN1 (sulfiredoxin 1): (cell type enhanced, 6.0 nCPM)
- RSPO2: (cell type enhanced, 23.0 nCPM)
- CELF2: (cell type enhanced, 1668.3 nCPM)
- AGAP2: (cell type enhanced, 35.4 nCPM)
- ENSG00000279073: (cell type enhanced, 9.2 nCPM)
- CDH22: (cell type enhanced, 36.3 nCPM)
- OTOF: (cell type enriched, 46.9 nCPM)
- PPT2: (cell type enhanced, 5.7 nCPM)
- DGKB (diacylglycerol kinase beta): (cell type enhanced, 1602.4 nCPM)
- ACOT4 (acyl-CoA thioesterase 4): (cell type enhanced, 1.6 nCPM)
- PACSIN1 (protein kinase C and casein kinase substrate in neurons 1): (group enriched, 66.9 nCPM)
- BIVM: (group enriched, 95.9 nCPM)
- MAP7D2: (cell type enhanced, 81.0 nCPM)
- DPYSL5: (cell type enhanced, 124.5 nCPM)
- ADARB2: (cell type enhanced, 1234.7 nCPM)
- ZNF713: (cell type enhanced, 28.9 nCPM)
- SLC35F1: (cell type enhanced, 463.1 nCPM)
- FAM171B: (cell type enhanced, 162.2 nCPM)
- ANKRD36: (cell type enhanced, 393.7 nCPM)
- CEP63: (cell type enhanced, 53.6 nCPM)
- TUBGCP5: (cell type enhanced, 36.3 nCPM)
- RAP1GAP: (cell type enhanced, 201.0 nCPM)
- CTXN3: (cell type enhanced, 9.3 nCPM)
- AGAP5: (cell type enhanced, 8.9 nCPM)
- SPATA13: (cell type enhanced, 137.3 nCPM)
- GPM6A: (cell type enhanced, 848.7 nCPM)
- IPO4: (cell type enhanced, 1.5 nCPM)
- UNC13A: (cell type enhanced, 94.8 nCPM)
- ELOVL4: (cell type enhanced, 60.3 nCPM)
- BORCS5: (cell type enhanced, 67.9 nCPM)
- LINGO2: (cell type enhanced, 862.6 nCPM)
- RPH3A: (cell type enhanced, 145.8 nCPM)
- MYO19 (myosin XIX): (cell type enhanced, 36.6 nCPM)
- CNTN6: (cell type enhanced, 73.4 nCPM)
- SGK3: (cell type enhanced, 157.4 nCPM)
- CLEC2L: (cell type enhanced, 54.5 nCPM)
- FZD3: (cell type enhanced, 146.4 nCPM)
- SYT11: (cell type enhanced, 134.2 nCPM)
- TMEM178B: (cell type enhanced, 737.5 nCPM)
- NPM2: (cell type enhanced, 28.5 nCPM)
- VAX1: (cell type enhanced, 3.4 nCPM)
- BEND6: (cell type enhanced, 105.8 nCPM)
- YPEL4: (cell type enhanced, 11.9 nCPM)
- SYS1: (cell type enhanced, 10.2 nCPM)
- ALG9: (cell type enhanced, 36.1 nCPM)
- TRIM39: (group enriched, 5.6 nCPM)
- LZTS1 (leucine zipper tumor suppressor 1): (cell type enhanced, 30.5 nCPM)
- KCNIP4: (cell type enhanced, 7943.7 nCPM)
- PSMA6 (proteasome 20S subunit alpha 6): (group enriched, 48.4 nCPM)
- CELF5: (cell type enhanced, 191.0 nCPM)
- ADAMTS19: (cell type enhanced, 221.9 nCPM)
- TMED7: (group enriched, 24.5 nCPM)
- ZNF285: (group enriched, 11.0 nCPM)
- BDH1: (cell type enhanced, 81.1 nCPM)
- CDH10: (cell type enhanced, 224.1 nCPM)
- NEURL4: (cell type enhanced, 9.7 nCPM)
- CLVS2: (cell type enhanced, 140.3 nCPM)
- PGBD5 (piggyBac transposable element derived 5): (cell type enhanced, 89.9 nCPM)
- LZTS3: (cell type enhanced, 52.4 nCPM)
- CIT (citron rho-interacting serine/threonine kinase): (cell type enhanced, 190.2 nCPM)
- SPOCK2: (cell type enhanced, 115.8 nCPM)
- MOAP1: (cell type enhanced, 42.8 nCPM)
- SYNJ2BP: (cell type enhanced, 1.3 nCPM)
- ATRNL1: (cell type enhanced, 810.0 nCPM)
- PPP2R2B: (cell type enhanced, 1044.9 nCPM)
- XKR6: (cell type enhanced, 518.3 nCPM)
- KCNJ3: (cell type enhanced, 266.8 nCPM)
- LYPD6: (cell type enhanced, 58.6 nCPM)
- RPS6KA2: (cell type enhanced, 493.0 nCPM)
- DPP6: (cell type enhanced, 1224.6 nCPM)
- DCLK2 (doublecortin like kinase 2): (cell type enhanced, 282.1 nCPM)
- NTRK3: (cell type enhanced, 466.5 nCPM)
- CHMP4A: (group enriched, 10.5 nCPM)
- SLC5A4: (cell type enhanced, 4.4 nCPM)
- DRAXIN: (cell type enhanced, 3.4 nCPM)
- BRSK2: (cell type enhanced, 46.8 nCPM)
- CDH13: (cell type enhanced, 343.2 nCPM)
- RASGRF2: (cell type enhanced, 210.5 nCPM)
- ENTPD3 (ectonucleoside triphosphate diphosphohydrolase 3): (cell type enhanced, 113.8 nCPM)
- ISY1: (cell type enhanced, 14.3 nCPM)
- HDAC8: (cell type enhanced, 200.7 nCPM)
- JPH3: (cell type enhanced, 47.8 nCPM)
- KIF5A: (cell type enhanced, 87.3 nCPM)
- CLEC20A: (cell type enhanced, 15.0 nCPM)
- TNXB: (cell type enhanced, 4.5 nCPM)
- KIAA0408: (cell type enhanced, 43.4 nCPM)
- CACNA1C: (cell type enhanced, 711.5 nCPM)
- PNMA5: (cell type enhanced, 6.9 nCPM)
- KLHL34: (cell type enhanced, 5.2 nCPM)
- PCGF2: (cell type enhanced, 10.3 nCPM)
- ROGDI: (cell type enhanced, 32.9 nCPM)
- OPRD1: (cell type enhanced, 17.7 nCPM)
- NLGN1: (cell type enhanced, 2278.4 nCPM)
- KIAA0319: (cell type enhanced, 102.8 nCPM)
- GALNT13: (cell type enhanced, 616.7 nCPM)
- SEMA6B: (cell type enhanced, 29.2 nCPM)
- MRPS5: (cell type enhanced, 73.0 nCPM)
- DRD3: (cell type enhanced, 26.0 nCPM)
- MED17: (cell type enhanced, 30.3 nCPM)
- SLIT1: (cell type enhanced, 56.7 nCPM)
- INSYN1: (cell type enhanced, 14.1 nCPM)
- ROBO1: (cell type enhanced, 2256.4 nCPM)
- CADM2: (cell type enhanced, 2991.8 nCPM)
- SURF6: (cell type enhanced, 8.8 nCPM)
- NCAM2: (cell type enhanced, 926.8 nCPM)
- IGFL4 (IGF like family member 4): (cell type enhanced, 32.7 nCPM)
- DHPS: (cell type enhanced, 18.8 nCPM)
- GABRA2: (cell type enhanced, 257.8 nCPM)
- ADAMTS13 (ADAM metallopeptidase with thrombospondin type 1 motif 13): (cell type enhanced, 13.5 nCPM)
- ITIH4: (cell type enhanced, 14.3 nCPM)
- ANO3: (cell type enhanced, 405.4 nCPM)
- ADGRL1 (adhesion G protein-coupled receptor L1): (cell type enhanced, 82.4 nCPM)
- ZFPM2: (cell type enhanced, 651.6 nCPM)
- ASPNAT: (cell type enhanced, 38.8 nCPM)
- BGLAP: (cell type enhanced, 2.1 nCPM)
- ARX: (cell type enhanced, 25.9 nCPM)
- LDB2: (cell type enhanced, 408.7 nCPM)
- EFR3B: (cell type enhanced, 164.0 nCPM)
- MAPK11: (cell type enhanced, 13.6 nCPM)
- OSBP2: (cell type enhanced, 242.3 nCPM)
- EPOP: (cell type enhanced, 2.0 nCPM)
- H2BC26: (group enriched, 2.4 nCPM)
- HRH3: (cell type enhanced, 44.6 nCPM)
- LRFN5: (cell type enhanced, 539.7 nCPM)
- HMGCLL1: (cell type enhanced, 128.3 nCPM)
- ARHGAP27: (cell type enhanced, 13.2 nCPM)
- RHBDL1: (cell type enhanced, 35.6 nCPM)
- PARN: (cell type enhanced, 67.8 nCPM)
- C2CD4C: (cell type enhanced, 3.7 nCPM)
- COQ8A: (cell type enhanced, 39.6 nCPM)
- DMRTC1: (cell type enhanced, 1.0 nCPM)
- CLN3: (cell type enhanced, 10.0 nCPM)
- KCNK12: (cell type enhanced, 26.1 nCPM)
- SMIM10L2A: (cell type enhanced, 10.7 nCPM)
- HTR7: (cell type enhanced, 19.7 nCPM)
- ALKBH6: (cell type enhanced, 11.8 nCPM)
- CNTNAP1: (cell type enhanced, 39.4 nCPM)
- UNC5A: (cell type enhanced, 31.0 nCPM)
- PIANP: (cell type enhanced, 42.7 nCPM)
- MAGEE1: (cell type enhanced, 15.9 nCPM)
- FAM153A: (cell type enhanced, 50.4 nCPM)
- SHB: (cell type enhanced, 19.4 nCPM)
- LGI2: (cell type enhanced, 17.7 nCPM)
- CCPG1: (cell type enhanced, 260.9 nCPM)
- GPR22: (cell type enhanced, 24.2 nCPM)
- RTN1: (cell type enhanced, 562.5 nCPM)
- PURG: (cell type enhanced, 80.7 nCPM)
- GLRA2: (cell type enhanced, 58.2 nCPM)
- ATF6B (activating transcription factor 6 beta): (cell type enhanced, 31.2 nCPM)
- CHRM2 (cholinergic receptor muscarinic 2): (cell type enhanced, 218.2 nCPM)
- NAALAD2: (cell type enhanced, 125.2 nCPM)
- TMEM169: (cell type enhanced, 13.2 nCPM)
- GALNTL6: (cell type enhanced, 2134.9 nCPM)
- ARL17B: (cell type enhanced, 145.5 nCPM)
- SLITRK5: (cell type enhanced, 80.7 nCPM)
- NRSN1: (cell type enhanced, 150.4 nCPM)
- SLC6A1: (cell type enhanced, 242.9 nCPM)
- PNMA6A: (cell type enhanced, 13.3 nCPM)
- PAM16: (cell type enhanced, 23.8 nCPM)
- TTC9B: (cell type enhanced, 27.0 nCPM)
- ENSG00000285920: (group enriched, 2.9 nCPM)
- TRIM26: (cell type enhanced, 26.4 nCPM)
- AMPH: (cell type enhanced, 198.5 nCPM)
- STMN2: (cell type enhanced, 191.3 nCPM)
- SLC25A32: (cell type enhanced, 29.5 nCPM)
- VSTM2B: (cell type enhanced, 54.9 nCPM)
- ZC2HC1B: (cell type enhanced, 6.1 nCPM)
- PEX26: (cell type enhanced, 21.1 nCPM)
- CHD1L: (cell type enhanced, 48.5 nCPM)
- DAB1 (DAB adaptor protein 1): (cell type enhanced, 682.3 nCPM)
- CBLN4: (cell type enhanced, 21.8 nCPM)
- CACNA1D: (cell type enhanced, 485.7 nCPM)
- DCHS2: (cell type enhanced, 45.0 nCPM)
- LSAMP: (cell type enhanced, 3777.3 nCPM)
- B3GALT4: (cell type enhanced, 3.3 nCPM)
- FXYD6 (FXYD domain containing ion transport regulator 6): (cell type enhanced, 2.6 nCPM)
- PRSS51: (cell type enhanced, 11.1 nCPM)
- PKIA: (cell type enhanced, 174.5 nCPM)
- PRR3: (cell type enhanced, 23.0 nCPM)
- SYT2: (cell type enhanced, 43.4 nCPM)
- OPCML (opioid binding protein/cell adhesion molecule like): (cell type enhanced, 1695.1 nCPM)
- GRIK1: (group enriched, 1598.6 nCPM)
- TRIM67: (cell type enhanced, 20.5 nCPM)
- CDR2: (cell type enhanced, 153.6 nCPM)
- CACFD1: (cell type enhanced, 5.9 nCPM)
- ZNF780B: (cell type enhanced, 91.8 nCPM)
- OPRK1 (opioid receptor kappa 1): (cell type enhanced, 14.9 nCPM)
- ZNF501: (cell type enhanced, 3.6 nCPM)
- NMNAT2: (cell type enhanced, 314.2 nCPM)
- RIMKLA: (cell type enhanced, 44.7 nCPM)
- TM6SF2: (cell type enhanced, 1.4 nCPM)
- PCLO: (cell type enhanced, 740.2 nCPM)
- OR2L13: (cell type enhanced, 3.4 nCPM)
- LRP3: (cell type enhanced, 31.0 nCPM)
- SLC35F4: (cell type enhanced, 212.0 nCPM)
- PPP3CA: (cell type enhanced, 1380.6 nCPM)
- SNRPN: (cell type enhanced, 344.7 nCPM)
- FRMPD3: (cell type enhanced, 19.1 nCPM)
- BTBD7: (cell type enhanced, 115.0 nCPM)
- ZNF546: (cell type enhanced, 20.6 nCPM)
- PTEN: (cell type enhanced, 173.6 nCPM)
